# hsa-miR-4787-3p

Organism: Homo sapiens
Source: Enrichr library TargetScan microRNA 2017
Set type: predicted targets of a microRNA
Resource: http://www.targetscan.org/

Genes (365):
ACAP3 ADGRE5 ADHFE1 AGGF1 AGPAT5 AHI1 AIDA AIFM2 ALDH3B1 ANKFY1 ANKS1A ANO5 ANO6 APBA2 ARHGAP17 ARHGAP27 ARIH1 ARNT2 ASB1 ATP6V1E1 ATP7A ATP9A ATPAF1 B3GNT6 BAHCC1
BAIAP2L1 BCL10 BICD2 BLCAP BPNT2 C15orf40 C15orf62 C19orf47 C1orf21 C6orf89 CABP4 CASP6 CBR4 CC2D2A CCBE1 CCDC125 CCDC142 CD58 CDK14 CDK5R1 CDK6 CENPK CEP63 CFAP20 CHD5
CHMP6 CHST10 CHST5 CLCC1 CNEP1R1 CNKSR2 CNNM1 CNOT4 COG3 CPA4 CPN2 CPPED1 CRAMP1 CRTC1 CTIF CTNS CTSL CWF19L1 CYBC1 DCLK1 DCLK2 DDX19A DDX31 DDX51 DENND3
DESI1 DIDO1 DNAJC16 DNAL1 DNM1L DNMT3A DOCK8-AS1 DOHH DTD2 DUSP6 DVL1 EDNRA EEF1A2 EFHD2 EFR3A ELOVL6 ENPP1 ENPP5 EREG ERVV-1 ESPN FAM131A FBXL18 FBXW2 FBXW8
FEN1 FGD2 FGD3 FIGNL1 FLT1 FLYWCH2 FNBP1 FOXK1 FOXO3 FPR2 FRMD8 GABRA4 GALNT15 GAPVD1 GET4 GFRA1 GID8 GOLGA6L1 GOLGA6L6 GOLIM4 GPRIN3 GRK3 GRPEL1 GTPBP10 H2AC14
HAP1 HCAR1 HINT3 HIP1 HOXB13 HPS4 HSH2D HTRA3 HUS1 HUWE1 IER3 IER5 IFFO2 IFT70A IGSF1 IGSF3 IL10RB IL18R1 IPO9 IQSEC1 IRAK1 ISCU ITCH JUND KCNA1
KCNC2 KCNE1 KCNK3 KDELR2 KIAA0232 KIAA1549 KIAA1614 KIDINS220 KIFC3 KLHL8 KRT77 L2HGDH LCOR LINC01465 LMNB2 LONRF2 LRPAP1 LSM14B MACROD2 MAF MAP9 MARCHF8 MAU2 MBD2 MDH2
MECP2 MED9 METTL16 MIGA1 MLLT1 MR1 MROH6 MRPL10 MSRB3 MTDH MVB12B MYLK3 MYO1A MYOZ3 NADSYN1 NCAM1 NFATC2IP NFKBIB NFX1 NIBAN2 NLN NMRK1 NOS1AP NPAS2 NPHP3
NPHS1 NR1I2 NR3C1 NSD2 NSL1 NTRK2 NUP214 NUP50 OAS2 ODF1 OLFM4 ONECUT2 OPTN OSBP P2RY8 PALM2AKAP2 PAPPA PAX4 PCARE PCBP2 PCYOX1 PDCD4 PDE10A PDIK1L PDP2
PDX1 PECAM1 PGBD5 PHAX PHC3 PIGY PIPOX PITPNB PLA2G12A PMEPA1 PNCK PNKD PNPT1 POLR2E POPDC1 PPARA PRDM2 PRELID2 PRLR PSME3IP1 PTAFR PTCH2 PWWP2A PXDN QSER1
RAB3IP RAD18 RALGAPA2 RANGAP1 RAPGEF1 RBL1 REM1 RHBDD1 RHBDF2 RIMBP2 RINL RLIM RNF216 RNF4 RNMT RPL35 RPS6KA6 SAR1B SCN5A SEC11A SEC14L2 SH3PXD2B SHPK SIK1 SIX1
SLC13A2 SLC25A13 SLC25A6 SLC2A10 SLC2A4 SLC30A7 SLC35B4 SLC35E3 SLC60A1 SLC6A19 SMU1 SNAI2 SNX1 SNX22 SNX8 SPATA13 SPATA18 SPON2 SRSF8 STAM STIMATE STK17B SULT2A1 SV2B SYT2
TAFA2 TAGAP TATDN2 TEF TESMIN TET3 TFCP2L1 TFDP2 THBS1 THBS2 TMEM184A TMEM26 TMEM44 TNPO1 TNRC6C TRAF6 TRDMT1 TRIM26 TRIM68 TRMT10A TRMT10B TRMT9B TSPAN11 TSSK6 TTC28
TVP23A TVP23C UBE2L3 UBE2M UBE2W UBIAD1 UCN2 USP29 UTP25 VAMP2 VASH1 VHL WDCP WDR35 WTAP WWC1 WWP2 XG XIAP XPR1 YPEL1 YPEL2 YY1AP1 ZBP1 ZC3H4
ZIM3 ZNF273 ZNF275 ZNF286A ZNF492 ZNF544 ZNF557 ZNF620 ZNF664 ZNF681 ZNF714 ZNF781 ZNRF1 ZSCAN22 ZXDB
